EGR2 (early growth response 2) (part 4 of 7)
Homo sapiens, UniBind robust binding sites

Method: ChIP-seq peaks with a well-placed motif match, within 1000 bases of a transcription start site; from most of the collection's experiments

Genes with a site, most supported first, continued:
SYS1 SYS1-DBNDD2 TP53TG5 DBNDD2 PIGT WFDC2 LOC107987282 WFDC8 WFDC3 DNTTIP1 UBE2C TNNC2 SNX21 ACOT8 ZSWIM3 CTSA NEURL2 PCIF1 AL162458.1 ZNF335 MMP9 SLC12A5-AS1 SLC12A5 NCOA5 CDH22
SLC35H1 LOC124904917 ELMO2 OCSTAMP TP53RK ENSG00000271784 SLC2A10 ENSG00000289895 NCOA3 AL354813.1 LINC01523 LINC00494 AL137078.1 PREX1 ARFGEF2 STAU1 ZNFX1 ZFAS1 ENSG00000277830 KCNB1 PTGIS B4GALT5 SLC9A8 SPATA2 RNF114
SNAI1 ENSG00000231265 UBE2V1 PEDS1-UBE2V1 PEDS1 AL161937.1 LINC01275 LINC01273 PELATON LINC01270 LINC01271 PTPN1 PARD6B ADNP ADNP-AS1 ZFP64 TSHZ2 ENSG00000231703 ZNF217 CYP24A1 PFDN4 DOK5 MIMS2 AURKA CSTF1
RTF2 TFAP2C RBM38 PMEPA1 NKILA RAB22A ENSG00000291067 LINC01711 ENSG00000215440 MIR298 GNAS GNAS-AS1 ENSG00000274491 ENSG00000275069 ATP5F1E ENSG00000289837 PHACTR3 AL365229.1 CDH4-AS2 MIR1257 LSM14B SS18L1 MTG2 ENSG00000289537 HRH3
ENSG00000130703 ADRM1 LAMA5 CABLES2 RBBP8NL LOC105372710 LOC105376995 ENSG00000174403 BX640514.1 ENSG00000273812 ENSG00000289634 SLCO4A1 AL357033.1 AL357033.3 ENSG00000223669 LINC00659 OGFR OGFR-AS1 TCFL5 DIDO1 GID8 BHLHE23 ENSG00000225978 HAR1B ENSG00000274915
AL096828.2 AL096828.1 MIR124-3 YTHDF1 NKAIN4 FLJ16779 ARFGAP1 COL20A1 ENSG00000222439 CHRNA4 ENSG00000226390 KCNQ2 EEF1A2 PPDPF PTK6 FNDC11 HELZ2 GMEB2 MHENCR STMN3 ARFRP1 ZGPAT SLC2A4RG TPD52L2 ENSG00000268858
ENSG00000290226 DNAJC5 UCKL1 ZNF512B SAMD10 SOX18 AL355803.1 TCEA2 OPRL1 RGS19 LKAAEAR1 MYT1 AL121581.2 PCMTD2 ENSG00000286146 RBM11 HSPA13 NRIP1 ENSG00000234159 ENSG00000226580 CXADR BTG3-AS1 AP000432.1 C21orf91 MIR155
MRPL39 JAM2 ATP5PF GABPA ADAMTS1 ADAMTS5 LTN1 RWDD2B USP16 AF129075.2 ENSG00000156273 TIAM1 TIAM1-AS1 SOD1 ENSG00000234509 HUNK ENSG00000230323 MIS18A TCP10L CFAP298 CFAP298-TCP10L SYNJ1 PAXBP1-AS1 OLIG2 OLIG1
AP000282.1 IFNAR2 IFNAR2-IL10RB ENSG00000223799 IL10RB IFNAR1 ENSG00000289238 TMEM50B DNAJC28 GART SON DONSON ITSN1 CRYZL1 ENSG00000237945 ATP5PO KCNE1 RCAN1 ENSG00000288711 RUNX1-AS1 ENSG00000159216 SETD4 ENSG00000236677 CBR1 ENSG00000289001
CBR3 CBR3-AS1 DOP1B MORC3 AP000692.2 CHAF1B CLDN14-AS1 ENSG00000289221 AP000697.1 HLCS HLCS-AS1 TTC3 PIGP VPS26C AP001412.1 DYRK1A KCNJ6 ERG ETS2 ENSG00000205622 ENSG00000288266 ENSG00000235888 PSMG1 AF129408.1 BRWD1
ENSG00000255568 HMGN1 LCA5L SH3BGR B3GALT5-AS1 BACE2 MX1 ENSG00000184012 RIPK4 ENSG00000289513 PRDM15 ZNF295-AS1 UMODL1-AS1 RSPH1 RSPH1-DT SLC37A1 AP001625.1 PDE9A WDR4 NDUFV3 PKNOX1 PDXK AP001053.1 CSTB RRP1
AATBC AGPAT3 ENSG00000289546 TRAPPC10 DNMT3L PFKL CFAP410 AP001062.2 AP001063.1 ENSG00000230061 LRRC3 LRRC3-DT ENSG00000182912 KRTAP10-2 KRTAP10-3 KRTAP10-9 KRTAP10-10 KRTAP10-12 UBE2G2 ENSG00000236519 SUMO3 PTTG1IP ITGB2 SLX9 LINC01547
AP001505.1 LINC00163 ADARB1 SSR4P1 POFUT2 ENSG00000223768 MTCO1P3 ENSG00000273796 COL18A1-AS1 MIR6815 SLC19A1 ENSG00000288885 PCBP3 LOC101928796 SPATC1L MCM3AP YBEY C21orf58 PCNT DIP2A ENSG00000289421 S100B ENSG00000289511 IL17RA TMEM121B
LINC01664 ADA2 CECR2 AC007666.2 BCL2L13 ATP6V1E1 BID MICAL3 PEX26 AC016027.1 ENSG00000288683 TUBA8 FAM247B TMEM191B DGCR5 TSSK2 ENSG00000260924 ENSG00000289481 CLTCL1 ENSG00000287146 HIRA MRPL40 UFD1-AS1 C22orf39 AC000068.3
UFD1 CDC45 AC000082.1 SEPTIN5 SEPT5-GP1BB TBX1 GNB1L RTL10 ENSG00000289960 TXNRD2 COMT ARVCF TANGO2 AC006547.2 TRMT2A RANBP1 ZDHHC8 LINC02891 RTN4R PRODHLP DGCR6L AC007663.3 AC007731.5 ZNF74 CCDC74BP1
TMEM191A SNAP29 PI4KA AIFM3 ENSG00000285314 LZTR1 AC002470.1 THAP7 THAP7-AS1 P2RX6 ENSG00000284130 BCRP2 Metazoa_SRP UBE2L3 YDJC CCDC116 ENSG00000284630 YPEL1 RNA5SP493 MAPK1 PPM1F ENSG00000224086 TOP3B ENSG00000286129 IGLV1-47
ZNF280B ZNF280A PRAME PRAME-AS ENSG00000253120 RSPH14 RAB36 ZDHHC8BP ENSG00000227755 AP000345.3 ENSG00000225413 ENSG00000224277 GUSBP11 ENSG00000290440 VPREB3 CHCHD10 SMARCB1 DERL3 SLC2A11 AP000350.5 MIF CABIN1 GGT5 SPECC1L ENSG00000215464
SPECC1L-ADORA2A ADORA2A LRRC75B GGT1 BCRP3 ENSG00000284233 AP000356.2 LOC124905092 ENSG00000237601 SGSM1 KIAA1671 AL022323.4 CRYBB3 LOC105372969 ENSG00000285690 IGLL3P AL008721.2 GRK3 GRK3-AS1 MYO18B ASPHD2 HPS4 SRRD TFIP11 TFIP11-DT
MIR548J TPST2 MIAT ENSG00000226912 ENSG00000278404 Z99774.1 MIATNB ENSG00000275942 ENSG00000276991 ENSG00000227838 AL121885.1 PITPNB TTC28-AS1 ENSG00000277460 MIR3199-2 TTC28 HSCB CHEK2 ZNRF3 ZNRF3-AS1 C22orf31 EMID1 AL031186.1 RASL10A AP1B1
ENSG00000290778 LOC102723305 AC000035.1 THOC5 NIPSNAP1 ZMAT5 UQCR10 MTMR3 LOC105372988 LIF-AS1 LIF LIF-AS2 OSM CASTOR1 TBC1D10A MTFP1 SEC14L3 GAL3ST1 TCN2 SLC35E4 OSBP2 MORC2 TUG1 SMTN AC005005.3
SELENOM INPP5J PLA2G3 RNF185 MIR3928 LIMK2 RNU6-1128P PATZ1 DRG1 EIF4ENIF1 AL096701.4 SFI1 PRR14L DEPDC5 ENSG00000285404 YWHAH YWHAH-AS1 ENSG00000230866 AP1B1P2 RFPL2 SLC5A4-AS1 FBXO7 SYN3 Z82173.1 LARGE1
LINC01399 TOM1 AL008635.1 HMOX1 RASD2 MB RBFOX2 Z95114.4 MTCO2P20 MTCO1P20 APOL4 APOL2 MYH9 MYH9-DT AL022313.2 FOXRED2 LOC100500719 CACNG2 ENSG00000234688 IFT27 PVALB Z82185.1 CSF2RB CSF2RBP1 MPST
TST KCTD17 IL2RB C1QTNF6 SSTR3 RAC2 ELFN2 MFNG CARD10 GGA1 SH3BP1 ENSG00000285304 PDXP TRIOBP H1-0 GCAT GALR3 ANKRD54 MIR658 EIF3L MICALL1 MIR6820 SOX10 PLA2G6 MAFF
TMEM184B CSNK1E ENSG00000291015 ENSG00000286144 KCNJ4 KDELR3 DDX17 DMC1 JOSD1 GTPBP1 AL021707.8 AL021707.1 SUN2 APOBEC3B APOBEC3C ENSG00000284554 APOBEC3D APOBEC3F LOC101927202 APOBEC3H PDGFB LOC124905119 RPL3 SNORD43 TAB1
MIEF1 ATF4 RPS19BP1 RN7SKP210 TNRC6B ENSG00000261202 ADSL ENSG00000284431 SGSM3 MRTFA MCHR1 ENSG00000289292 SLC25A17 ST13 XPNPEP3 RBX1 EP300 MIR1281 L3MBTL2 RANGAP1 ZC3H7B TEF ACO2 PHF5A POLR3H
CSDC2 LOC105373044 PMM1 DESI1 XRCC6 CCDC134 SREBF2 MIR33A SHISA8 CENPM SEPTIN3 NAGA Z99716.2 SMDT1 NDUFA6 NDUFA6-DT AL021878.2 TCF20 ENSG00000182057 LINC01315 LOC101927344 RRP7A SERHL2 RRP7BP POLDIP3
Z93241.1 RNU12 CYB5R3 A4GALT ARFGAP3 PACSIN2 TTLL1-AS1 TTLL1 BIK TTLL12 SCUBE1-AS1 EFCAB6 EFCAB6-DT PNPLA5 PNPLA3 SAMM50 PARVB PARVG ENSG00000279933 LINC01656 PRR5 PRR5-ARHGAP8 ARHGAP8 KIAA0930 SIRAL2
FBLN1 ATXN10 LOC107985535 WNT7B LOC124905134 ENSG00000182257 ENSG00000241990 AL121672.3 ENSG00000197182 CDPF1 ENSG00000289858 GTSE1 GTSE1-DT TRMU CELSR1 ENSG00000288754 GRAMD4 CERK TBC1D22A TRCR1 NHIP Z82202.2 LOC124905143 ENSG00000288834 BRD1
LOC105377205 ALG12 CRELD2 BX539320.1 MIR6821 IL17REL MLC1 MOV10L1 TRABD SELENOO TRABD-AS1 AL022328.1 ENSG00000273137 TUBGCP6 ENSG00000288871 MAPK11 DENND6B PPP6R2 LMF2 NCAPH2 SCO2 SYCE3 CHKB CHKB-DT MAPK8IP2
ENSG00000251322 RPL23AP82 CHL1 ENSG00000224318 CNTN4 ENSG00000288831 TRNT1 LRRN1 SETMAR AC023483.1 ITPR1 ITPR1-DT EGOT ENSG00000275981 BHLHE40 ARL8B EDEM1 AC026202.3 RAD18 THUMPD3 AC026191.1 THUMPD3-AS1 MTMR14 BRPF1 OGG1
CAMK1 TADA3 ARPC4 ARPC4-TTLL3 TTLL3 CIDEC JAGN1 IL17RE IL17RC ENSG00000288550 CRELD1 PRRT3 AC022007.1 BRK1 IRAK2 ENSG00000272410 ENSG00000289763 GHRLOS GHRL ATP2B2 ATP2B2-IT1 SLC6A1 HRH1 ATG7 VGLL4
AC022001.2 TAMM41 SYN2 PPARG RAF1 ENSG00000290072 TMEM40 CAND2 RPL32 IQSEC1 NUP210 HDAC11 HDAC11-AS1 XPC LSM3 LINC01267 GRIP2 CCDC174 NR2C2 FGD5-AS1 RBSN ENSG00000289750 CAPN7 COL6A4P1 SH3BP5
EAF1 METTL6 BTD ANKRD28 AC090945.1 DPH3 OXNAD1 RFTN1 PLCL2 TBC1D5 LOC105376975 SATB1 ENSG00000228956 KCNH8 RAB5A KAT2B UBE2E2 UBE2E2-DT UBE2E1 RPL15 NKIRAS1 NR1D2 THRB ENSG00000228791 ENSG00000272554
RARB TOP2B MIR4442 NGLY1 OXSM NEK10 AC099535.2 SLC4A7 ENSG00000272282 EOMES AZI2 ZCWPW2 ENSG00000283563 RBMS3 TGFBR2 STT3B ENSG00000288926 OSBPL10 ZNF860 GPD1L CMTM8 AC097639.1 CMTM7 CMTM6 DYNC1LI1
CNOT10 GLB1 TMPPE CRTAP SUSD5 FBXL2 LOC124909362 UBP1 CLASP2 PDCD6IP PDCD6IP-DT ARPP21 STAC DCLK3 LRRFIP2 ENSG00000290046 AC126118.1 CTDSPL ITGA9-AS1 ENSG00000290076 VILL PLCD1 ACAA1 MYD88 OXSR1
XYLB ACVR2B ACVR2B-AS1 EXOG SCN5A WDR48 SCN11A GORASP1 TTC21A CSRNP1 AC092053.2 LOC105377035 MYRIP EIF1B ENTPD3-AS1 ZNF620 ZNF621 CTNNB1 TRAK1 CCK AC018358.1 VIPR1 ENSG00000232354 SS18L2 SEC22C
ENSG00000289558 NKTR ZBTB47 ENSG00000230084 LOC124906232 HIGD1A ENSG00000280571 GASK1A POMGNT2 ANO10 ABHD5 AC006058.3 ZNF445 ZNF852 KIAA1143 KIF15 TMEM42 MIR564 CLEC3B ENSG00000252410 CDCP1 TMEM158 LARS2 LIMD1 SACM1L
ENSG00000230530 LZTFL1 XCR1 ENSG00000288703 CCR1 LRRC2 ALS2CL TMIE PTH1R MYL3 CCDC12 NBEAL2 ENSG00000236409 SETD2 ENSG00000227398 PTPN23 PTPN23-DT SMARCC1 DHX30 CAMP ZNF589 NME6 ENSG00000289043 CCDC51 TMA7
ENSG00000164053 AC134772.1 TREX1 SHISA5 UCN2 COL7A1 UQCRC1 IP6K2 PRKAR2A PRKAR2A-AS1 SLC25A20 P4HTM LOC124909376 ENSG00000285416 WDR6 DALRD3 NDUFAF3 IMPDH2 AC137630.3 QRICH1 ENSG00000290315 QARS1 LAMB2 CCDC71 KLHDC8B
USP4 GPX1 RHOA TCTA ENSG00000290318 NICN1 ENSG00000283189 DAG1 APEH RNF123 MST1 IP6K1 CDHR4 CAMKV MON1A RBM6 ENSG00000207922 MIR5787 GNAI2 U73169.1 LINC03143 SEMA3B ENSG00000232352 MIR6872 HYAL3
NAA80 HYAL2 RASSF1 RASSF1-AS1 NPRL2 CYB561D2 ENSG00000272104 TMEM115 LOC101928965 HEMK1 AC096920.1 CISH MAPKAPK3 MANF ENSG00000288988 RBM15B DCAF1 TEX264 LOC124906237 GRM2 PCBP4 ABHD14B ABHD14A-ACY1 ABHD14A ENSG00000272762
ACY1 RPL29 DUSP7 POC1A ALAS1 TWF2-DT TWF2 WDR82 GLYCTK ENSG00000242797 PHF7 BAP1 NISCH UQCC5 GNL3 PBRM1 GLT8D1 SPCS1 NEK4 ITIH3 ITIH4 SFMBT1 ENSG00000280417 AC097015.1 TKT
DCP1A CHDH IL17RB SELENOK ENSG00000289063 CACNA2D3 WNT5A WNT5A-AS1 ERC2 TASOR ARHGEF3 SPATA12 AC097358.2 IL17RD APPL1 HESX1 ENSG00000174840 AC092418.2 DENND6A DENND6A-DT SLMAP ABHD6 PDHB KCTD6 AC116036.2
CEP15 PTPRG-AS1 THOC7 ATXN7 SCAANT1 PSMD6 PRICKLE2 PRICKLE2-DT MAGI1 KBTBD8 AC020655.1 SUCLG2 SUCLG2-DT EOGT ENSG00000244513 UBA3 FRMD4B AC099328.2 MITF FOXP1 EIF4E3 PROK2 LOC105377156 LINC00877 AC105265.3
CCDC137P1 LINC00870 AC134508.1 RNU1-62P GXYLT2 PPP4R2 FAM86DP LINC02018 LINC00960 ZNF717 ROBO2 GBE1 CADM2 VGLL3 CHMP2B MIR4795 HTR1F LOC105377198 CGGBP1 ZNF654 LOC128031834 NSUN3 DHFR2 EPHA6 LOC124909397
RIOX2 CLDND1 CLDND1-AS1 DCBLD2 AC091212.1 COL8A1 ENSG00000184220 FILIP1L TBC1D23 NIT2 TOMM70 LNP1 TMEM45A ADGRG7 TFG ABI3BP SENP7 TRMT10C PCNP ZBTB11 ZBTB11-AS1 CEP97 NXPE3 NFKBIZ ALCAM
CBLB ENSG00000288848 ENSG00000242759 LINC01990 BBX CD47 CIP2A DZIP3 NECTIN3 ENSG00000242242 PLCXD2 PHLDB2 C3orf52 CD200 SLC35A5 ATG3 GTPBP8 AC074044.1 RMP64 NEPRO-AS1 BOC USF3 NAA50 ATP6V1A GRAMD1C
ZDHHC23 AC128687.2 ZBTB20 AC026341.1 ENSG00000288896 AC092468.1 ENSG00000243276 IGSF11 B4GALT4 ARHGAP31 ARHGAP31-AS1 POGLUT1 TIMMDC1 ENSG00000272662 GSK3B GSK3B-DT FSTL1 STXBP5L AC072026.2 GOLGB1 ENSG00000288868 EAF2 IQCB1 ILDR1 FAM162A
KPNA1 LOC107984000 PARP9 DTX3L PARP14 HSPBAP1 SEMA5B PDIA5 ADCY5 HACD2 ENSG00000239523 MYLK ROPN1 KALRN ITGB5 HEG1 ZNF148 ENSG00000289324 SNX4 OSBPL11 LINC02614 FAM86JP AC092903.2 SLC41A3 SLC41A3-AS1
KLF15 ZXDC CHST13 ENSG00000280053 ENSG00000243016 ENSG00000289641 ENSG00000290035 LINC01471 MIR6825 TPRA1 MCM2 PODXL2 ENSG00000285600 ABTB1 MGLL SEC61A1 RNU2-37P RUVBL1-AS1 RUVBL1 EEFSEC DNAJB8-AS1 GATA2 ENSG00000244300 RPN1 RAB7A
ACAD9 ACAD9-DT CFAP92 EFCC1 RAB43 ISY1 ISY1-RAB43 ENSG00000288996 CNBP LOC105374101 HMCES AC137695.3 ENSG00000248916 EFCAB12 MBD4 IFT122 PLXND1 TMCC1 TMCC1-DT COL6A6 ATP2C1 ASTE1 NEK11 MRPL3 LOC105374114
DNAJC13 UBA5 ACAD11 NPHP3 NPHP3-AS1 NPHP3-ACAD11 ENSG00000249820 ENSG00000214301 TOPBP1 ENSG00000291042 RAB6B SLCO2A1 ENSG00000243832 ENSG00000214289 AMOTL2 ANAPC13 CEP63 ENSG00000288700 EPHB1 PPP2R3A MSL2 PCCB STAG1 STAG1-DT SLC35G2
NCK1 NCK1-DT ENSG00000249407 LINC01210 DZIP1L ARMC8 NME9 CEP70 FAIM PIK3CB RBP1 CLSTN2 SLC25A36 SPSB4 PXYLP1 AC117383.1 ZBTB38 RASA2 RNF7 ENSG00000285558 ATP1B3 TFDP2 GK5 XRN1 ATR
PLS1 TRPC1 PAQR9 PAQR9-AS1 CHST2 DIPK2A PLSCR1 HLTF HLTF-AS1 HPS3 WWTR1 WWTR1-AS1 PFN2 ENSG00000244541 TSC22D2 SERP1 EIF2A SELENOT ERICH6 ERICH6-AS1 SIAH2 ENSG00000244265 ENSG00000289005 MED12L IGSF10
MBNL1 MBNL1-AS1 LOC102724289 P2RY1 RAP2B AC117394.2 ENSG00000289885 ARHGEF26 ARHGEF26-AS1 MME MISO1 SLC33A1 ENSG00000284952 LOC105374174 GMPS SSR3 TIPARP LINC00886 ENSG00000240875 LEKR1 LINC00881 ENSG00000289409 RNA5SP146 AC092944.1 SHOX2
RSRC1 MLF1 MLF1-DT IQCJ-SCHIP1 IL12A IL12A-AS1 C3orf80 IFT80 SMC4 TRIM59 TRIM59-IFT80 KPNA4 KRT8P12 ENSG00000260572 PPM1L B3GALNT1 NMD3 SPTSSB SLITRK3 PDCD10 SERPINI1 GOLIM4 ENSG00000206120 MECOM TERC
Telomerase-vert MYNN LRRC34 LRRIQ4 SEC62 FHL1P1 GPR160 PHC3 PRKCI SKIL EIF5A2 AC061708.1 TNIK ENSG00000279673 PLD1 FNDC3B ENSG00000279862 ECT2 NLGN1 TBL1XR1 ZMAT3 PIK3CA PIK3CA-DT ZNF639 MFN1
ACTL6A USP13 PEX5L TTC14 TTC14-DT DNAJC19 SOX2-OT AC125613.1 ENSG00000289435 RPL7L1P8 ATP11B ENSG00000240063 MCCC1 LAMP3 B3GNT5 MCF2L2 SNHG33 KLHL24 YEATS2 MAP6D1 PARL RPSAP31 ENSG00000283765 ABCC5 EIF2B5
ENSG00000272721 AC131235.3 AP2M1 ABCF3 VWA5B2 MIR1224 ALG3 EEF1AKMT4 EEF1AKMT4-ECE2 PSMD2 EIF4G1 FAM131A CLCN2 POLR2H THPO CHRD EPHB3 MAGEF1 LOC107986163 VPS8 C3orf70 MAP3K13 TMEM41A TMEM41A-DT IGF2BP2
TRA2B NMRAL2P ETV5-AS1 ETV5 DGKG ENSG00000226859 DNAJB11 TBCCD1 ENSG00000197099 EIF4A2 LINC02043 ENSG00000233565 ST6GAL1 RPL39L BCL6-AS1 AC092941.1 AC092941.2 LPP LPP-AS2 TPRG1 ENSG00000234076 P3H2 P3H2-AS1 IL1RAP CCDC50
FGF12 FGF12-AS2 MB21D2 PLAAT1 LINC02026 ENSG00000289385 ENSG00000225742 LINC02048 CPN2 ATP13A3 ENSG00000233058 TMEM44 ENSG00000229334 LSG1 XXYLT1-AS1 LOC124909475 ACAP2 PPP1R2 AC069213.1 APOD SDHAP2 TNK2 ENSG00000224614 ENSG00000289747 TFRC
PCYT1A DYNLT2B TM4SF19-AS1 ENSG00000272741 TM4SF19 ENSG00000273331 UBXN7 UBXN7-AS1 RNF168 FBXO45 WDR53 ENSG00000232065 NRROS ENSG00000288990 PIGX CEP19 SENP5 ENSG00000289446 NCBP2 NCBP2AS2 PIGZ MELTF-AS1 DLG1 DLG1-AS1 AC128709.1
SDHAP4 RUBCN FYTTD1 LRCH3 DRC9 RPL35A LMLN ENSG00000226435 ENSG00000291192 ENSG00000236246 ZNF718 TMEM271 NEUID PDE6B ENSG00000242686 ATP5ME MYL5 TMEM175 GAK DGKQ IDUA FGFRL1 ENSG00000215367 ENSG00000273179 CTBP1
MAEA UVSSA AC147067.1 SLBP TACC3 FGFR3 NSD2 NELFA ASPNAT POLN HAUS3 ENSG00000290263 MXD4 RNF4 FAM193A TNIP2 SH3BP2 ADD1 SLC75A1 ENSG00000249673 NOP14 GRK4 HTT HTT-AS DOK7
ENSG00000216560 ENSG00000250986 ADRA2C FAM86EP ENSG00000253917 LYAR ZBTB49 NSG1 STX18 STX18-AS1 LINC01396 STK32B CRMP1 ENSG00000287786 JAKMIP1-DT WFS1 PPP2R2C MAN2B2 MRFAP1 MRFAP1L2 LINC02482 LINC02481 BLOC1S4 KIAA0232 TBC1D14
GRPEL1 PSAPL1 LOC389199 ABLIM2 SH3TC1 ACOX3 TRMT44 GPR78 CPZ ENSG00000258507 HMX1 FAM86KP ENSG00000284648 WDR1 ENSG00000289865 RAB28 ENSG00000246095 CPEB2 FBXL5 ZBED11 ENSG00000288606 LAP3 MED28 MED28-DT FAM184B
LCORL SLIT2 ADGRA3 ENSG00000289201 DHX15 LGI2 PI4K2B ZCCHC4 ANAPC4 ENSG00000242640 SEL1L3 RBPJ STIM2 STIM2-AS1 AC024132.1 LINC02261 ENSG00000288940 ENSG00000251182 LINC02506 ARAP2 ARAP2-AS1 RELL1 PGM2 TBC1D1 ENSG00000249649
AC098680.2 KLF3 ENSG00000231160 RNA5SP158 FAM114A1 MIR574 KLHL5 WDR19 ENSG00000249207 RFC1 LIAS RPL9 UGDH UGDH-AS1 SMIM14 SMIM14-DT UBE2K PDS5A N4BP2 ENSG00000205794 RBM47 APBB2 UCHL1 UCHL1-DT LIMCH1
TMEM33 ENSG00000249771 ENSG00000285454 SHISA3 GNPDA2 GABRA2 ENSG00000249330 COMMD8 LOC107986277 ATP10D ENSG00000286294 CORIN NFXL1 NIPAL1 CNGA1 TEC SLAIN2 FRYL OCIAD1 OCIAD2 DCUN1D4 SGCB USP46 RASL11B CHIC2
ENSG00000287534 KIT KDR ENSG00000251111 CEP135 PAICS PPAT HOPX REST POLR2B NOA1 IGFBP7 IGFBP7-AS1 AC111197.1 ADGRL3 EPHA5 EPHA5-AS1 CENPC UTP3 RUFY3 GRSF1 MOB1B MOB1B-AS1 SLC4A4 ADAMTS3
ENSG00000248641 ANKRD17 ENSG00000250339 CXCL3 MTHFD2L AC093677.2 AREG BTC PARM1 CDKL2 G3BP2 USO1 NUP54 ENSG00000286074 SCARB2 FAM47E FAM47E-STBD1 SOWAHB SEPTIN11 ENSG00000289586 CNOT6L MRPL1 FRAS1 ANXA3 BMP2K
BMP2K-DT ANTXR2 PRDM8 PRDM8-AS1 FGF5 PRKG2 RASGEF1B ENSG00000284516 HNRNPD ENSG00000272677 HNRNPDL ENOPH1 SEC31A LIN54 COPS4 PLAC8 HPSE HELQ MRPS18C ABRAXAS1 GPAT3 ENSG00000250546 NKX6-1 CDS1 WDFY3
WDFY3-AS2 MAPK10 PTPN13 C4orf36 AFF1 KLHL8 NUDT9 SPP1 PKD2 AC131944.1 ENSG00000289034 ABCG2 HERC5 PYURF PIGY PIGY-DT HERC3 NAP1L5 FAM13A TIGD2 AC104785.1 GPRIN3 SNCA SNCA-AS1 CCSER1
SMARCAD1 SMARCAD1-DT PDLIM5 UNC5C ENSG00000271474 STPG2 RAP1GDS1 ENSG00000214559 ENSG00000289532 TSPAN5 ENSG00000260641 EIF4E AC019131.1 METAP1 MTTP TRMT10A H2AZ1 ENSG00000245322 PPP3CA PPP3CA-DT SLC39A8 NFKB1 AF213884.3 UBE2D3 ENSG00000246560
CISD2 SLC9B1 SLC9B2 CXXC4-AS1 CXXC4 TET2 PPA2 NPNT TBCK AIMP1 DKK2 PAPSS1 SGMS2 CYP2U1 CYP2U1-AS1 HADH LEF1 LEF1-AS1 RPL34 RPL34-DT COL25A1 COL25A1-DT SEC24B SEC24B-AS1 MCUB
CASP6 GAR1 GAR1-DT ENSG00000288913 ELOVL6 ENPEP PITX2 FAM241A AP1AR ENSG00000260526 TIFA NEUROG2-AS1 ZGRF1 LARP7 ANK2 CAMK2D UGT8 SNHG8 SNORA24 PRSS12 ENSG00000291201 METTL14 METTL14-DT SEC24D SYNPO2
USP53 ENSG00000178636 ARLN GTF2IP12 ENSG00000291203 PDE5A MAD2L1 ENSG00000250938 PRDM5 ENSG00000250344 NDNF ENSG00000271302 ANXA5 SMIM43 PP12613 TRPC3 TRPC3-AS1 BLTP1 AC053545.1 FGF2 AFG2A NUDT6 ENSG00000251526 ANKRD50 FAT4
AC097462.3 HSPA4L PLK4 MFSD8 ABHD18 LARP1B PGRMC2 JADE1 SCLT1 C4orf33 PCDH18 NOCT ELF2 ENSG00000288785 NDUFC1 NAA15 RAB33B RAB33B-AS1 ENSG00000145391 SCOC ENSG00000196951 TBC1D9 ENSG00000273472 RNF150 NOAZFP
IL15 USP38 USP38-DT GAB1 SMARCA5 ENSG00000245112 HHIP HHIP-AS1 ANAPC10 ABCE1 ENSG00000285713 OTUD4 SMAD1 ENSG00000151611 SLC10A7 ENSG00000288998 POU4F2 EDNRA TMEM184C ENSG00000251298 RN7SL254P ENSG00000287292 DCLK2 LRBA RPS3A
SH3D19 LINC02273 FBXW7 MIR4453HG MIR4453 TMEM154 ARFIP1 TIGD4 ENSG00000287642 TRIM2 ENSG00000288637 MND1 GUCY1B1 PDGFC ENSG00000250622 GLRB GRIA2 TMEM144 ENSG00000249901 PPID FNIP2 RAPGEF2 FSTL5 NAF1 TMEM192
KLHL2 MSMO1 CPE PALLD SH3RF1 NEK1 CLCN3 ENSG00000198948 LOC124900869 GALNT7 GALNT7-DT HMGB2 ENSG00000288728 SAP30 SAP30-DT LINC02268 HPGD ENSG00000251584 GPM6A WDR17 AGA ENSG00000177822 AC108142.1 DCTD WWC2
WWC2-AS2 CDKN2AIP ING2 ING2-DT STOX2 AC074194.1 AC107222.2 AC099343.2 CASP3 PRIMPOL CENPU ACSL1 AC093824.2 SLC25A4 SNX25 CFAP97 LRP2BP ANKRD37 UFSP2 CFAP96 PDLIM3 CYP4V2 FLJ38576 FRG1 FRG1-DT
PLEKHG4B SDHA CCDC127 ENSG00000286001 ENSG00000248925 PDCD6 PDCD6-AHRR EXOC3 ENSG00000221990 SLC9A3-OT1 ENSG00000225138 ENSG00000250385 TPPP ENSG00000289088 ZDHHC11B LOC124906471 BRD9 TRIP13 AC122719.2 AC116351.2 NKD2 SLC12A7 SLC6A19 TERT CLPTM1L
ENSG00000286388 LPCAT1 ENSG00000271119 ENSG00000291055 ENSG00000188002 SDHAP3 ENSG00000288549 AC112176.1 MRPL36 IRX4 ENSG00000249116 RN7SKP73 ADAMTS16 ADAMTS16-DT ICE1 ICE1-DT MED10 ENSG00000287031 NSUN2 SRD5A1 TENT4A ADCY2 CFAP90 MTRR FASTKD3
LINC02226 MIR4458HG AC091965.1 CCT5 ATPSCKMT CMBL MARCHF6 MARCHF6-DT LINC02212 ENSG00000279450 ANKRD33B DNAH5-AS1 DNAH5 OTULINL OTULIN OTULIN-DT ANKH MARCHF11 ZNF622 ENSG00000289112 RETREG1 MYO10 BASP1 BASP1-AS1 LOC646012
AC099517.1 CDH6 C5orf22 DROSHA PDZD2 MIR4279 GOLPH3 ENSG00000272086 MTMR12 ZFR SUB1 NPR3 TARS1 ENSG00000249572 AMACR ENSG00000289791 RAI14 AC025754.1 RAD1 BRIX1 DNAJC21 SKP2 LMBRD2 NADK2 SLC1A3-AS1
NIPBL NIPBL-DT RNU7-75P NUP155 ENSG00000248216 EGFLAM LIFR LIFR-AS1 OSMR ENSG00000249740 RICTOR ENSG00000289196 DAB2 ENSG00000289699 PTGER4 ENSG00000289540 TTC33 PRKAA1 ENSG00000288911 RPL37 OXCT1 ENSG00000248668 RIMOC1 FBXO4 GHR
ENSG00000270513 AC008945.1 ENSG00000177738 ENSG00000251131 ZBTB35 HMGCS1 TMEM267 AC114956.3 C5orf34 AC114956.1 PAIP1 FGF10 FGF10-AS1 MRPS30 MRPS30-DT EMB PARP8 ENSG00000289056 AC008808.2 ISL1 ISL1-DT PELO-AS1 ITGA2 MOCS2 MOCS2-DT
FST ARL15 ENSG00000288957 ENSG00000249069 SNX18 CDC20B MIR449C MCIDAS CCNO CCNO-DT MTREX DHX29 PLPP1 IL6ST IL6ST-DT ANKRD55 AC034245.1 MAP3K1 SETD9 MIER3 GPBP1 ENSG00000289152 PLK2 LINC02108 PDE4D
PDE4D-AS1 DEPDC1B ENSG00000287434 ELOVL7 ERCC8 NDUFAF2 SMIM15 ENSG00000251279 LINC02057 ZSWIM6 ENSG00000288936 KIF2A ENSG00000288643 DIMT1 IPO11 NLN SGTB ERBIN LOC105379003 MAST4 ENSG00000273860 LINC02219 PIK3R1 ENSG00000248884 AC010280.1
AC093523.1 CCNB1 AC010273.2 CENPH ENSG00000280187 KGD4 CDK7 CCDC125 AK6 RAD17 TAF9 OCLN GTF2H2C ENSG00000250387 BDP1 MAP1B ENSG00000285804 MRPS27 LINC02056 TNPO1 ENSG00000249085 FCHO2 ENSG00000272081 TMEM171 ENSG00000249743
ENSG00000251604 BTF3 ENSG00000272525 ANKRA2 UTP15 ARHGEF28 ENSG00000249293 HEXB ENC1 NSA2 GFM2 FAM169A ENSG00000271714 GCNT4 ANKRD31 HMGCR AC008897.2 CERT1 POLK RNU7-175P ANKDD1B ENSG00000248127 IQGAP2 IQGAP2-AS1 F2RL1
ENSG00000289924 AGGF1 ENSG00000285000 ZBED3 ZBED3-AS1 PDE8B WDR41 TBCA AP3B1 SCAMP1 SCAMP1-AS1 LHFPL2 ARSB HOMER1 TENT2 LINC01455 THBS4-AS1 ZFYVE16 ENSG00000289317 FAM151B FAM151B-DT MSH3 DHFR RASGRF2 ENSG00000251450
CKMT2 ZCCHC9 CKMT2-AS1 SSBP2 AC026726.1 ATG10 VCAN COX7C RASA1 CCNH ENSG00000285190 TMEM161B TMEM161B-DT MEF2C-AS2 ENSG00000245526 ENSG00000289008 MEF2C MEF2C-AS1 AC093510.2 CETN3 CETN3-AS1 POLR3G MBLAC2 LYSMD3 ADGRV1
AC123595.1 AC123595.2 NR2F1 MIR2277 ENSG00000287180 ARB2A ARB2A-DT MCTP1 RFESD RHOBTB3 GLRX AC104123.1 FABP5P5 MIR583 PCSK1 CAST ERAP1 AC009126.1 RGMB CHD1 LOC100289230 LOC105379100 ST8SIA4 ENSG00000289912 SLCO4C1
PAM GIN1 PPIP5K2 MACIR EFNA5 ENSG00000272523 ENSG00000289260 PJA2 MAN2A1 TSLP CAMK4 STARD4 STARD4-AS1 NREP EPB41L4A-DT APC REEP5 DCP2 MCC YTHDC2 KCNN2 TRIM36 PGGT1B AC008494.3 CCDC112
LOC105379130 FEM1C TICAM2 ENSG00000249249 TMED7 TMED7-TICAM2 CDO1 ATG12 AP3S1 COMMD10 ENSG00000271918 SEMA6A SEMA6A-AS2 DTWD2 DMXL1 ENSG00000249494 TNFAIP8 HSD17B4 SNCAIP ENSG00000272139 SNX2 ENSG00000249996 PRDM6 PRDM6-AS1 AC113398.2
ZNF608 ALDH7A1 LMNB1 LMNB1-DT C5orf63 ENSG00000279446 PRRC1 SLC12A2 SLC12A2-DT FBN2 SLC27A6 ISOC1 ADAMTS19 ENSG00000249421 CHSY3 CDC42SE2 RAPGEF6 FNIP1 ENSG00000273217 ENSG00000279584 ACSL6 ENSG00000231585 ENSG00000281938 P4HA2 SLC22A4
IRF1 RAD50 IL4 CCNI2 SOWAHA SHROOM1 GDF9 UQCRQ AFF4 AFF4-DT ZCCHC10 ENSG00000287054 HSPA4 ENSG00000279691 AC113410.4 LOC105379178 ENSG00000248245 MIR1289-2 VDAC1 AC008608.2 TCF7 SKP1 PPP2CA MIR3661 ENSG00000270177
ENSG00000272772 CDKL3 UBE2B ENSG00000273345 JADE2 RNU6-1311P CAMLG DDX46 C5orf24 TXNDC15 PCBD2 ENSG00000279799 MTND5P11 PITX1 AC008406.3 MACROH2A1 AC026691.1 NEUROG1 ENSG00000164616 TGFBI MIR874 KLHL3 HNRNPA0 FAM13B ENSG00000246323
RNU6-1148P CDC23 CDC25C ENSG00000120709 KDM3B REEP2 EGR1 ENSG00000289267 ETF1 ENSG00000289155 SNORD63B HSPA9 CTNNA1 CTNNA1-AS1 SIL1 ENSG00000280987 SNHG4 MATR3 PAIP2 SPATA24 DNAJC18 UBE2D2 AC008667.1 AC008667.3 AC008667.4
PSD2 NRG2 PURA LOC124900193 CYSTM1 HBEGF AC008438.2 ANKHD1 ANKHD1-EIF4EBP3 SRA1 APBB3 SLC35A4 MIR6831 TMCO6 IK NDUFA2 MIR3655 WDR55 HARS2 HARS1 ZMAT2 VTRNA1-1 ENSG00000292256 VTRNA1-2 VTRNA1-3
PCDHAC1 PCDHAC2 AC010223.1 PCDHGA11 DIAPH1 ENSG00000228737 RELL2 HDAC3 FCHSD1 ARAP3 ENSG00000289478 AC005753.1 AC005753.3 PCDH1 DELE1 GNPDA1 LINC01844 FGF1 ARHGAP26 NR3C1 LOC105378209 YIPF5 KCTD16 PRELID2 SH3RF2
GRXCR2 LARS1 RBM27 RBM27-POU4F3 TCERG1 PPP2R2B DPYSL3 FBXO38 ENSG00000247199 ABLIM3 AFAP1L1 GRPEL2 ENSG00000285736 IL17B ENSG00000249669 CSNK1A1 ARHGEF37 PPARGC1B HMGXB3 TIGD6 CSF1R CAMK2A ENSG00000286331 ENSG00000254333 NDST1
SYNPO ENSG00000253852 RBM22 SMIM3 ZNF300 GPX3 ANXA6 AC008641.1 GM2A SLC36A1 FAT2 LOC105378231 ATOX1 G3BP1 LOC100652758 GALNT10 SAP30L SAP30L-AS1 HAND1 LARP1 FAXDC2 CNOT8 HAVCR2 MED7 CYFIP2
ENSG00000253653 NIPAL4 ENSG00000285868 ADAM19 SOX30 C5orf52 LSM11 CLINT1 RNF145 AC134043.2 IL12B ENSG00000249738 ADRA1B PWWP2A CCNJL C1QTNF2 SLU7 GABRB2 CCNG1 ENSG00000254186 HMMR NUDCD2 MAT2B ENSG00000253978 WWC1
FBLL1 PANK3 ENSG00000248222 ENSG00000279752 LOC124901131 SPDL1 LINC01366 KCNIP1 RANBP17 TLX3 NPM1 MIR3912 FGF18 FBXW11 ENSG00000288799 STK10 UBTD2 LINC01944 NEURL1B DUSP1 AC110011.1 ERGIC1 RPL26L1 RPL26L1-AS1 ATP6V0E1
CREBRF NKX2-5 STC2 BOD1 ENSG00000253959 ENSG00000253428 LINC01484 LINC01485 CPEB4 ENSG00000251670 MIR4634 AC113346.1 LINC01951 SFXN1 RN7SKP148 HRH2 CPLX2 OR1X1P AC139491.3 ENSG00000289731 AC139493.2 KIAA1191 ARL10 NOP16 HIGD2A
CLTB FAF2 RNF44 CDHR2 GPRIN1 SNCB EIF4E1B UNC5A UIMC1 FGFR4 NSD1 MXD3 GRK6 PRR7 ENSG00000246334 DBN1 ENSG00000279821 PDLIM7 FAM193B ENSG00000272459 TMED9 B4GALT7 AC139795.2 OR1X5P ENSG00000170089
LOC728554 AC106795.3 AC106795.5 N4BP3 RMND5B NHP2 ENSG00000289726 HNRNPAB PHYKPL ENSG00000253698 COL23A1 CLK4 ZNF354A ZNF354C RUFY1 HNRNPH1 SPATA31J1 CANX MGAT4B SQSTM1 MRNIP MRNIP-DT TBC1D9B ENSG00000285865 RNF130
RASGEF1C MAPK9 MAPK9-DT GFPT2 FLT4 MGAT1 ENSG00000280161 ZFP62 OR2V1 ENSG00000250900 AC008443.4 AC008443.9 ENSG00000233937 TRIM52 ENSG00000248275 AC008443.3 DUSP22 ENSG00000287265 EXOC2 ENSG00000271727 FOXQ1 MIR6720 FOXC1 GMDS GMDS-DT
SERPINB1 LINC01011 NQO2 NQO2-AS1 RIPK1 ENSG00000272277 BPHL TUBB2A TUBB2B ENSG00000288840 PSMG4 SLC22A23 ENSG00000270504 PXDC1 FAM50B TGILR AL138831.2 ENSG00000288904 PRP4K AL138831.1 ECI2 ECI2-DT AL136309.4 RPP40 LYRM4-AS1
PPP1R3G FARS2 LYRM4 NRN1 AL158817.1 RREB1 AL139095.5 SSR1 RIOK1 CAGE1 HNRNPLP1 ENSG00000219993 DSP-AS1 SNRNP48 BMP6 TXNDC5 BLOC1S5 BLOC1S5-TXNDC5 SLC35B3 ENSG00000285219 TFAP2A-AS2 TFAP2A ENSG00000183674 ENSG00000229401 GCNT2
TMEM14B TMEM14B-DT ENSG00000272162 MAK SYCP2L ELOVL2 ELOVL2-AS1 SMIM13 NEDD9 TMEM170B AL022724.2 HIVEP1 PHACTR1 LOC100130357 ENSG00000145979 ENSG00000289257 GFOD1 SIRT5 NOL7 ENSG00000261071 RANBP9 MCUR1 RNF182 ENSG00000285639 AL353152.2
ENSG00000234261 JARID2 ENSG00000271888 JARID2-AS1 DTNBP1 GMPR STMND1 CAP2 FAM8A1 ENSG00000286885 NUP153 ENSG00000272269 TPMT KDM1B DEK LNC-LBCS ID4 MBOAT1 ENSG00000227803 E2F3 LOC105374971 DCDC2 KAAG1 ALDH5A1 KIAA0319
TDP2 ACOT13 C6orf62 LINC02828 GMNN RIPOR2 CARMIL1 H4C1 H4C2 H2AC4 HFE H4C3 H2BC5 H1-4 ENSG00000289117 ENSG00000291338 H2BC6 ENSG00000283064 H4C8 ENSG00000289447 LOC101928743 BTN3A2 BTN2A2 BTN3A1 BTN3A3
BTN2A1 HMGN4 ZNF322 LINC00240 GUSBP2 ENSG00000287966 POM121L2 ZNF204P ZNF184 AL021918.5 AL358933.1 ZSCAN16-AS1 ZSCAN9 ZSCAN26 ENSG00000276302 ZSCAN31 ENSG00000289467 ENSG00000290051 ZSCAN12 ENSG00000231162 GPX5 SCAND3 SCAND3-AS1 ENSG00000225173 TRIM27
